inositol 1,3,4,5 tetrakisphosphate binding
Mus musculus, Gene Ontology annotations

Binding to inositol 1,3,4,5 tetrakisphosphate.

Identifier: GO:0043533
Synonyms: InsP4 binding; IP4 binding
Parent terms: is a anion binding; is a alcohol binding
Aspect: molecular function
Evidence codes: IBA biological aspect of ancestor; IDA direct assay; IEA electronic annotation; ISO sequence orthology; ISS sequence or structural similarity

Genes annotated directly (5):
- Adap2 (ArfGAP with dual PH domains 2): enables, ISS; IEA; ISO
- Itpr3 (inositol 1,4,5-triphosphate receptor 3): enables, ISO
- Syt2 (synaptotagmin II): enables, IDA PMID:7961887
- Adap1 (ArfGAP with dual PH domains 1): enables, ISO; IEA
- Astn2 (astrotactin 2): enables, ISS; IBA; IEA; ISO
